positive regulation of tissue remodeling (GO:0034105)
Mus musculus, miEAA, GO Annotations mature

microRNAs (1):
mmu-miR-34a-5p
